microRNA set: CACCUGU
Species: Mus musculus
Database: miEAA, miRBase Seed family mature

microRNAs (1):
mmu-miR-6955-3p
